# adherens junction maintenance

Organism: Rattus norvegicus
Source: Gene Ontology annotations
Aspect: biological process
Evidence codes: IBA biological aspect of ancestor; IEA electronic annotation; IMP mutant phenotype; ISO sequence orthology

The maintenance of an adherens junction. An adherens junction is a cell-cell junction composed of the epithelial cadherin-catenin complex at which the cytoplasmic face of the plasma membrane is attached to actin filaments.

Genes annotated directly (6):
- Tjp1 (tight junction protein 1): involved in, ISO
- Fermt2 (FERM domain containing kindlin 2): involved in, IEA; ISO
- Mtss1 (MTSS I-BAR domain containing 1): acts upstream of or within, ISO
- Afdn (afadin, adherens junction formation factor): acts upstream of or within, ISO | involved in, IBA
- Pkp2 (plakophilin 2): involved in, IMP PMID:18261826
- Inava (innate immunity activator): involved in, IBA; IEA; ISO

Further genes annotated to more specific terms (3):
Camsap3, Kifc3, Plekha7

Identifier: GO:0034334
Parent terms: is a adherens junction organization; is a cell-cell junction maintenance
Child terms with annotated genes: zonula adherens maintenance (3)
